Germinoma
Homo sapiens, Enrichr library Rare Diseases AutoRIF ARCHS4 Predictions

Set type: genes associated with a disease
Resource: https://amp.pharm.mssm.edu/geneshot/

Genes (200):
ABCC1, ABCD1, ACIN1, ADAR, AHCY, AKT1S1, ALYREF, APH1A, ARHGEF11, ARHGEF2, ATXN2L, ATXN7L3, B4GALT5, BAG6, BAX, BCL3, BUB1B, CAD, CARM1, CBS, CCAR2, CCDC71, CDC25A, CDCA5, CHERP,
CHMP4B, CNOT1, CNOT3, CPSF7, CTSZ, CYFIP1, CYP2S1, DAZAP1, DCAF15, DDX54, DHX37, DNM2, DOT1L, E2F1, EEF2, EIF3B, EIF4G1, EPOP, ERF, ESPL1, ETF1, F11R, FBXL19, FLII, FUS,
G3BP1, GAA, GANAB, GATAD2A, GCN1, GLDC, GRAMD1A, GRN, HCFC1, HDGF, HEATR1, HIRA, HK2, HNRNPAB, HNRNPF, HNRNPL, HNRNPM, HNRNPU, HNRNPUL1, HSPD1, ICAM1, ILF3, INCENP, ISY1-RAB43, KDM5C,
KHSRP, KIAA2013, KIFC1, KLF16, LAMP1, LARP1, LMNB1, LMNB2, LONP1, LRRC59, MAFG, MAN2B1, MAPKAP1, MAPKAPK2, MCM2, MCM3, MCM4, MCM5, MGAT1, MLEC, MOGS, MYBBP1A, MYBL2, MYO9B, NAA50,
NACC1, NCAPD2, NCAPG2, NECTIN2, NELFB, NFKB2, NINJ1, NOP9, NUCB1, NUP153, NUP188, NUP205, OGFR, PABPC4, PACSIN2, PARP1, PBX2, PDIA4, PDIA6, PES1, PGD, PHC1, PHRF1, PI4K2B, PIM3,
PLCB3, PNPLA6, PODXL, POLD1, POM121, PPIF, PRKCSH, PRPF19, PRPF8, PRRC2A, PSMD3, PTBP1, PTPN1, RAB20, RAB35, RAB5C, RAVER1, RCC2, RFWD3, RNF19B, RNPEP, SART1, SBNO2, SDF4, SEC61A1,
SENP3, SEPHS1, SEPTIN9, SERBP1, SLC15A3, SLC16A1, SLC39A1, SLC39A14, SLC39A7, SLC4A2, SMARCD1, SMG5, SMPD4, SND1, SPAG5, SPINDOC, SRC, SRRT, SSRP1, STK24, STRN4, SUPT6H, SZRD1, TAF15, TEAD4,
TENT5B, TICAM1, TICRR, TJP2, TKT, TM9SF4, TNIP1, TRAF7, TRIM25, TRIM28, TRIM71, TRIP10, TTYH3, U2AF2, UPF1, VARS1, VASP, VCP, WDR1, WDR5, WWC2, XAB2, ZC3H12A, ZDHHC5, ZSCAN10
